Organism: Canis lupus familiaris
Source: Gene Ontology annotations
Aspect: biological process
Evidence codes: IBA biological aspect of ancestor; IEA electronic annotation

Genes annotated directly (2):
- METTL1 (methyltransferase 1, tRNA methylguanosine): involved in, IBA; IEA
- WDR4 (WD repeat domain 4): involved in, IEA

Further genes annotated to more specific terms (6):
- A0A8I3PGD2
- A0A8I3PNT1
- BUD23 (BUD23 rRNA methyltransferase and ribosome maturation factor)
- RAMAC (RNA guanine-7 methyltransferase activating subunit)
- RNMT (RNA guanine-7 methyltransferase)
- TRMT112 (tRNA methyltransferase activator subunit 11-2)

GO term: RNA (guanine-N7)-methylation
The addition of a methyl group to the N7 atom in the base portion of a guanine nucleotide residue in an RNA molecule.
Identifier: GO:0036265
Parent terms: is a RNA methylation
Child terms with annotated genes: rRNA (guanine-N7)-methylation (2); tRNA (guanine-N7)-methylation (2); RNA 5'-cap (guanine-N7)-methylation (4)
